# Hepatitis C

Organism: Homo sapiens
Source: DisGeNET, curated associations
Class: Disease or Syndrome

Associated genes (15):
- SCARB1 (scavenger receptor class B member 1): score 0.40; CTD; 1 papers
- CD81 (CD81 molecule): score 0.40; CTD; 1 papers
- CCR5 (C-C motif chemokine receptor 5): score 0.40; CTD; 0 papers
- HFE (homeostatic iron regulator): score 0.40; CTD; 1 papers
- IFNA2 (interferon alpha 2): score 0.40; CTD; 7 papers
- IFNG (interferon gamma): score 0.40; CTD; 0 papers
- RIGI (RNA sensor RIG-I): score 0.40; CTD; 1 papers
- IFNL3 (interferon lambda 3): score 0.40; CTD; 0 papers
- CYP2A6 (cytochrome P450 family 2 subfamily A member 6): score 0.33; CTD; 1 papers
- CYP3A4 (cytochrome P450 family 3 subfamily A member 4): score 0.33; CTD; 1 papers
- LPL (lipoprotein lipase): score 0.32; CTD; 1 papers
- PTPRC (protein tyrosine phosphatase receptor type C): score 0.32; CTD; 0 papers
- LOXL2 (lysyl oxidase like 2): score 0.31; CTD; 1 papers
- LOX (lysyl oxidase): score 0.30; CTD; 1 papers
- OPRM1 (opioid receptor mu 1): score 0.30; CTD; 2 papers

UMLS: C0019196
